neuromuscular process controlling balance
Homo sapiens, Harmonizome dataset GO Biological Process Annotations 2025

Any process that an organism uses to control its balance, the orientation of the organism (or the head of the organism) in relation to the source of gravity. In humans and animals, balance is perceived through visual cues, the labyrinth system of the inner ears and information from skin pressure receptors and muscle and joint receptors. (Gene Ontology, GO_0050885)

Link: http://amigo.geneontology.org/amigo/term/GO:0050885
Set type: biological process
Association: gene-biological process associations from curated gene annotations
Measurement: association by literature curation

Genes (16):
- ACD (ACD shelterin complex subunit and telomerase recruitment factor)
- CDH23 (cadherin related 23)
- CLN3 (CLN3 lysosomal/endosomal transmembrane protein, battenin)
- CLRN1 (clarin 1)
- DCANP1 (dendritic cell associated nuclear protein 1)
- MYO7A (myosin VIIA)
- NEUROG1 (neurogenin 1)
- NRXN1 (neurexin 1)
- PAFAH1B1 (platelet activating factor acetylhydrolase 1b regulatory subunit 1)
- PCDH15 (protocadherin related 15)
- REST (RE1 silencing transcription factor)
- SHANK1 (SH3 and multiple ankyrin repeat domains 1)
- SHANK3 (SH3 and multiple ankyrin repeat domains 3)
- TIFAB (TIFA inhibitor)
- USH1C (USH1 protein network component harmonin)
- USH1G (USH1 protein network component sans)
